heart development
Mus musculus, miEAA, miRPathDB GO Biological process mature

microRNAs (3):
mmu-miR-133b-3p, mmu-miR-135a-5p, mmu-miR-135b-5p
